FAD binding (GO:0071949)
Caenorhabditis elegans, WormEnrichr library GO Molecular Function AutoRIF Predicted zscore

Set type: genes predicted for the term from their co-expression with genes already linked to it

Genes (200):
acdh-12 agxt-1 anat-1 apm-1 arl-8 arx-2 B0207.7 basl-2 bath-44 BE10.1 ben-1 best-11 best-6 bgnt-1.6 btb-2 C02B10.3 C04E6.4 C04E6.5 C04G2.5 C05E11.3 C09G9.1 C14C11.7 C26B2.7 C38C10.3 C47B2.2
C49C8.1 C54D10.4 C55B7.10 cap-1 cdc-42 ced-10 cey-1 cks-1 clec-152 clec-236 clec-73 clec-79 cmd-1 cnb-1 cni-1 coa-7 crh-2 D1022.9 dbt-1 decr-1.2 decr-1.3 dhhc-12 dnj-20 dnj-9 drap-1
epn-1 F01G10.5 F07D3.3 F07F6.1 F13H10.8 F19C6.2 F21D5.7 F27E5.3 F31E8.5 F33G12.6 F38A5.2 F40G12.10 F46F5.11 F49C12.12 F52B11.2 F53B2.5 F55C5.2 F56F4.3 F57A8.6 F59A1.15 F59A6.4 fath-1 fbxa-202 fcmt-1 frk-1
ftt-2 gakh-1 gcc-2 gldi-10 glo-4 gmeb-1 gmeb-3 gsp-1 guk-1 H20J04.1 idha-1 ipla-5 irld-14 irld-3 irld-6 isp-1 jamp-1 K07F5.6 K11C4.1 kal-1 kin-26 klc-2 lbp-4 let-60 let-607
lig-4 ltah-1.1 M01E5.4 M176.9 mag-1 mdt-10 mfsd-10 mig-10 miz-1 mlc-5 mvk-1 nep-6 nhj-1 nhr-49 nhr-68 nkb-2 nra-3 oac-19 oac-50 osta-1 pas-1 pdcd-2 pei-1 phb-2 plp-1
ppm-2 pptr-1 pqn-53 praf-3 prx-14 pyk-1 pyp-1 R01H2.2 rab-11.1 rer-1 rfgp-2 rgl-1 ric-7 rnf-121 rnh-1.2 sam-4 sao-1 sar-1 sec-12 sec-61.G sek-1 sel-11 sgt-1 skr-19 slc-25A51
slrp-1 snap-29 soc-2 somi-1 spe-49 spk-1 sst-20 sucl-1 T02E1.7 T16G12.7 T25B9.6 T27A3.5 tag-314 tag-321 tag-335 tomm-40 tram-1 trap-3 unc-32 unc-50 vha-14 vpr-1 vps-32.1 W01D2.3 W02D3.4
W02D9.2 W08E12.7 W09G3.8 wago-10 wdr-12 wht-5 Y116A8C.24 Y18H1A.15 Y22D7AL.10 Y48B6A.5 Y54E10BL.3 Y54G11A.9 Y54G2A.26 Y57G11C.33 Y69E1A.4 Y75D11A.3 Y82E9BR.14 Y92H12A.2 ZC513.3 zer-1 ZK1053.6 ZK418.2 ZK484.3 ZK484.7 ZK84.2
